ptpn2
Homo sapiens, Harmonizome dataset GeneRIF Biological Term Annotations

protein tyrosine phosphatase, non-receptor type 2. The protein encoded by this gene is a member of the protein tyrosine phosphatase (PTP) family. Members of the PTP family share a highly conserved catalytic motif, which is essential for the catalytic activity. PTPs are known to be signaling molecules that regulate a variety of cellular processes including cell growth, differentiation, mitotic cycle, and oncogenic transformation. Epidermal growth factor receptor and the adaptor protein Shc were reported to be substrates of this PTP, which suggested the roles in growth factor mediated cell signaling. Multiple alternatively spliced transcript variants encoding different isoforms have been found. Two highly related but distinctly processed pseudogenes that localize to chromosomes 1 and 13, respectively, have been reported. [provided by RefSeq, May 2011] (NCBI Entrez Gene Database, 5771)

Set type: biological term
Association: gene-biological term associations from literature-supported statements describing functions of genes
Measurement: association by literature curation

Genes (19):
- AKT1 (AKT serine/threonine kinase 1)
- ATG16L1 (autophagy related 16 like 1)
- BACH2 (BACH transcriptional regulator 2)
- BCL2L11 (BCL2 like 11)
- IL23R (interleukin 23 receptor)
- IL2RA (interleukin 2 receptor subunit alpha)
- IRGM (immunity related GTPase M)
- JAK1 (Janus kinase 1)
- MAPK8 (mitogen-activated protein kinase 8)
- MIR210 (microRNA 210)
- NKX2-3 (NK2 homeobox 3)
- NOD2 (nucleotide binding oligomerization domain containing 2)
- PTEN (phosphatase and tensin homolog)
- PTPN2 (protein tyrosine phosphatase non-receptor type 2)
- PTPN22 (protein tyrosine phosphatase non-receptor type 22)
- PTPRJ (protein tyrosine phosphatase receptor type J)
- RAPGEF1 (Rap guanine nucleotide exchange factor 1)
- TLR5 (toll like receptor 5)
- VDR (vitamin D receptor)
